Organism: Homo sapiens
Source: DisGeNET, all sources
Class: Neoplastic Process

Score 0.3 or more (12):
NF2 PGR AKT1 ALAD CST3 CSTB CTSL HES1 PTEN SMO MLLT10 BAP1

Score 0.1 to 0.3 (3):
PDGFB, SMARCB1, SUFU

Score below 0.1, mostly text-mined (4):
SMARCE1, PRKCD, SMARCA1, FSCN1

Disease: Spinal Meningioma
UMLS: C0347515
